# poly-hydroxybutyrate biosynthetic process

Organism: Pseudomonas aeruginosa PAO1
Source: Gene Ontology annotations
Aspect: biological process
Evidence codes: IEA electronic annotation

The chemical reactions and pathways resulting in the formation of poly-hydroxybutyrate (PHB), a polymer of beta-hydroxybutyrate and a common storage material of prokaryotic cells.

Genes annotated directly (2):
- phaC1 (poly(3-hydroxyalkanoic acid) synthase): involved in, IEA
- phaC2 (poly(3-hydroxyalkanoic acid) synthase): involved in, IEA

Identifier: GO:0042619
Synonyms: PHB biosynthesis; PHB biosynthetic process; poly-hydroxybutyrate anabolism; poly-hydroxybutyrate biosynthesis; poly-hydroxybutyrate formation; poly-hydroxybutyrate synthesis
Parent terms: is a biosynthetic process; is a poly-hydroxybutyrate metabolic process
